# early infantile epileptic encephalopathy

Organism: Mus musculus
Source: Alliance of Genome Resources disease annotations
Evidence codes: IEA electronic annotation; TAS traceable author statement

A neonatal period electroclinical syndrome that is characterized by tonic spasms and partial seizures.

Associated genes (17):
- Scn8a (sodium channel, voltage-gated, type VIII, alpha): implicated, TAS (Scn8a<em1Mm>) PMID:24288358
- Stxbp1 (syntaxin binding protein 1): implicated via orthology, IEA based on stxbp1b (Dre)
- Rars2 (arginyl-tRNA synthetase 2, mitochondrial): implicated via orthology, IEA based on MSR1 (Sce)
- Idh3b (isocitrate dehydrogenase 3 (NAD+) beta): implicated via orthology, IEA based on IDH1 (Sce)
- Uba5 (ubiquitin-like modifier activating enzyme 5): implicated via orthology, IEA based on uba-5 (Cel)
- Idh3a (isocitrate dehydrogenase 3 (NAD+) alpha): implicated via orthology, IEA based on IDH2 (Sce)
- Dnm2 (dynamin 2): implicated via orthology, IEA based on dyn-1 (Cel)
- Dnm3 (dynamin 3): implicated via orthology, IEA based on dyn-1 (Cel)
- Got2 (glutamatic-oxaloacetic transaminase 2, mitochondrial): implicated, TAS (Got2<em2Pcamp>) PMID:31422819; TAS (Got2<em3Pcamp>) PMID:31422819 | implicated via orthology, IEA based on got2a (Dre)
- Ddrgk1 (DDRGK domain containing 1): implicated via orthology, IEA based on ufbp-1 (Cel)
- Cdk5rap3 (CDK5 regulatory subunit associated protein 3): implicated via orthology, IEA based on cdkr-3 (Cel)
- Gnao1 (guanine nucleotide binding protein, alpha O): implicated via orthology, IEA based on goa-1 (Cel)
- Idh3g (isocitrate dehydrogenase 3 (NAD+), gamma): implicated via orthology, IEA based on IDH1 (Sce)
- Ufsp2 (UFM1-specific peptidase 2): implicated via orthology, IEA based on odr-8 (Cel)
- Arx (aristaless related homeobox): implicated, TAS (Arx<tm5Kki>) PMID:28602636; TAS (Arx<tm4Kki>) PMID:22565167; TAS (Arx<tm1.1Jno>) PMID:19587282; 3 more
- 4933405O20Rik (RIKEN cDNA 4933405O20 gene): implicated via orthology, IEA based on IDH1 (Sce)
- Dnm1 (dynamin 1): implicated via orthology, IEA based on dyn-1 (Cel)

Further genes annotated to more specific terms (106):
Aars1, Actl6b, Adam22, Alg13, Ap3b2, Arhgef9, Arv1, Cacna1a, Cacna1e, Cad, Cdk19, Cdk8, Cdkl5, Cnpy3, Cplx1, Cux2, Cyfip2, Dalrd3, Dennd5a, Dmxl2, Dock7, Eef1a1, Eef1a2, Fgf10, Fgf11,
Fgf12, Fgf13, Fgf16, Fgf22, Fgf3, Fgf5, Fgf6, Fgf7, Frrs1l, Gabbr2, Gabra1, Gabra2, Gabra5, Gabrb1, Gabrb3, Gabrg2, Gad1, Gls, Gls2, Grin2b, Grin2d, Guf1, Hap1, Hcn1, Hnrnpu,
Itpa, Kcna2, Kcnb1, Kcnq2, Kcnq3, Kcnq4, Kcnq5, Kcnt1, Kcnt2, Mdh1, Mdh2, Necap1, Neurod2, Ntrk2, Pacs2, Pars2, Phactr1, Piga, Pigb, Pigp, Pigq, Plcb1, Pnkp, Rhobtb1, Rhobtb2,
Rnf13, Scn10a, Scn11a, Scn1a, Scn1b, Scn2a, Scn3a, Scn4a, Scn5a, Scn7a, Scn9a, Sik1, Slc12a5, Slc13a5, Slc1a2, Slc25a12, Slc25a22, Slc35a2, Smc1a, Sptan1, St3gal3, Stxbp2, Synj1, Szt2, Tbc1d24,
Trak1, Trak2, Ugdh, Ugp2, Wwox, Ywhag

Identifier: DOID:0050709
Synonyms: DEVELOPMENTAL ENCEPHALOPATHY WITH EPILEPSY; EARLY-INFANTILE DEE; early infantile epileptic encephalopathy with burst-suppression; EARLY INFANTILE EPILEPTIC ENCEPHALOPATHY WITH SUPPRESSION BURSTS
Parent terms: is a neonatal period electroclinical syndrome
Child terms with annotated genes: congenital disorder of glycosylation type IIm (1); developmental and epileptic encephalopathy 64 (2); developmental and epileptic encephalopathy 85 (1); developmental and epileptic encephalopathy 90 (1); multiple congenital anomalies-hypotonia-seizures syndrome 2 (1); developmental and epileptic encephalopathy 8 (1); developmental and epileptic encephalopathy 56 (1); developmental and epileptic encephalopathy 55 (1); developmental and epileptic encephalopathy 57 (1); developmental and epileptic encephalopathy 58 (1); developmental and epileptic encephalopathy 59 (1); developmental and epileptic encephalopathy 39 (1); developmental and epileptic encephalopathy 18 (1); developmental and epileptic encephalopathy 15 (1); developmental and epileptic encephalopathy 23 (1); developmental and epileptic encephalopathy 32 (1); developmental and epileptic encephalopathy 38 (1); developmental and epileptic encephalopathy 54 (1); developmental and epileptic encephalopathy 50 (1); developmental and epileptic encephalopathy 62 (1); developmental and epileptic encephalopathy 11 (1); Dravet syndrome (11); developmental and epileptic encephalopathy 44 (1); developmental and epileptic encephalopathy 47 (10); developmental and epileptic encephalopathy 63 (1); developmental and epileptic encephalopathy 40 (1); developmental and epileptic encephalopathy 45 (1); developmental and epileptic encephalopathy 24 (1); developmental and epileptic encephalopathy 65 (1); developmental and epileptic encephalopathy 19 (1); developmental and epileptic encephalopathy 60 (1); developmental and epileptic encephalopathy 51 (1); developmental and epileptic encephalopathy 61 (1); developmental and epileptic encephalopathy 37 (1); developmental and epileptic encephalopathy 4 (2); developmental and epileptic encephalopathy 31A (1); developmental and epileptic encephalopathy 5 (1); developmental and epileptic encephalopathy 14 (1); developmental and epileptic encephalopathy 3 (1); developmental and epileptic encephalopathy 49 (1); developmental and epileptic encephalopathy 41 (1); developmental and epileptic encephalopathy 21 (1); developmental and epileptic encephalopathy 27 (1); developmental and epileptic encephalopathy 13 (1); developmental and epileptic encephalopathy 66 (1); developmental and epileptic encephalopathy 43 (1); developmental and epileptic encephalopathy 48 (1); developmental and epileptic encephalopathy 16 (1); developmental and epileptic encephalopathy 17 (1); developmental and epileptic encephalopathy 29 (1); developmental and epileptic encephalopathy 28 (1); developmental and epileptic encephalopathy 25 (1); developmental and epileptic encephalopathy 42A (1); developmental and epileptic encephalopathy 52 (1); developmental and epileptic encephalopathy 46 (1); microcephaly, seizures, and developmental delay (1); developmental and epileptic encephalopathy 35 (1); developmental and epileptic encephalopathy 12 (1); developmental and epileptic encephalopathy 34 (1); developmental and epileptic encephalopathy 26 (1)
